Gene group: Solute carrier family 44 (SLC44)
Species: Homo sapiens
Database: HGNC gene groups
Description: References: PMID:23506897.
Identifier: HGNC group 2194
Parent terms: subgroup of Solute carrier families (SLC)

Members (5):
- SLC44A4 (solute carrier family 44 member 4)
- SLC44A5 (solute carrier family 44 member 5)
- SLC44A3 (solute carrier family 44 member 3)
- SLC44A2 (solute carrier family 44 member 2 (CTL2 blood group))
- SLC44A1 (solute carrier family 44 member 1)
